Atypical lipodystrophy
Homo sapiens, Enrichr library Rare Diseases AutoRIF Gene Lists

Set type: genes associated with a disease
Resource: https://amp.pharm.mssm.edu/geneshot/

Genes (47):
ADRA2A AGL AGPAT2 BSCL2 C3 CAPS CAPS2 CAV1 CD163 CD4 CD68 CRP CSK CXCL10 DCTN1 FH GARS1 HMGB1 HP HSPB1 HSPB8 IL36RN IL3RA JAK1 LMNA
NLRP3 PALM PCNA PMM2 POLD1 POLD2 POLD3 POLD4 POLI POMP PPARG PSMA3 PSMB4 PSMB8 PSMB9 SETX SREBF1 STAT1 STING1 TNF VAPB ZMPSTE24
